Disease: intellectual developmental disorder, X-linked, syndromic, Kumar type
Species: Homo sapiens
Database: GenCC gene-disease validity submissions
Identifier: MONDO:0010496

Genes (1):
- THOC2 (THO complex subunit 2): moderate (x-linked, Ambry Genetics); strong (x-linked, Labcorp Genetics (formerly Invitae)) PMID:23749989 PMID:26166480; supportive (x-linked, Orphanet) PMID:26166480; strong (x-linked, PanelApp Australia) PMID:26166480 PMID:29851191; 1 more
